Organism: Homo sapiens
Source: Rat Genome Database Pathway Ontology annotations
Evidence codes: EXP inferred from experiment

Genes annotated directly: EXP from SMPDB (29):
ALOX12B EPHX2 LTC4S CYP4F8 CYP4F2 GGT1 PTGIS AKR1C3 ALOX5 ALOX15 PTGDS CYP2J2 PTGS2 CYP2U1 PTGES CBR1 PLA2G4B PRXL2B CYP2C8 LTA4H ALOX15B TBXAS1 GPX1 CYP4A11 PTGS1
CYP2E1 CYP4F3 ALOX12 CYP2B6

Pathway: tenoxicam pharmacodynamics pathway
The pathway of tenoxicam-target interaction and of the biochemical or physiological responses to drug. Tenoxicam is thought to inhibit cyclooxygenases and thus block prostaglandin synthesis. Genetic variations can cause differences in the response of the organism to the drug.
Identifier: PW:0001795
Parent terms: is a tenoxicam drug pathway
